Organism: Mus musculus
Source: miEAA, GO Annotations indirect mature

microRNAs (13):
mmu-miR-146b-5p, mmu-miR-7b-5p, mmu-miR-9-5p, mmu-miR-34a-5p, mmu-miR-29b-3p, mmu-miR-195a-5p, mmu-miR-199a-5p, mmu-miR-125b-5p, mmu-miR-200a-3p, mmu-miR-22-3p, mmu-miR-217-5p, mmu-miR-138-5p, mmu-miR-204-5p

microRNA set: eNoSc complex (GO:0061773)
